Organism: Homo sapiens
Source: Harmonizome dataset HMDB Metabolites of Enzymes
Set type: metabolite
Association: protein-metabolite associations by manual literature curation
Measurement: association by literature curation

Genes (34):
APOA1 APOA4 APOA5 APOB APOC3 APOE CD36 CEL CES1 CETP CPT1A CPT1B CPT2 DGAT1 DGAT2 LIPA LIPC LIPE LIPF LIPG LPL MGLL MOGAT1 MOGAT2 MOGAT3
MTTP P4HB PLB1 PNLIP PNLIPRP1 PNLIPRP2 PNPLA3 PNPLA4 SLC27A1

Set: TG(20:1(11Z)/18:3(6Z,9Z,12Z)/20:1(11Z))
Link: http://www.hmdb.ca/metabolites/HMDB50604
